# benzoic acid CTD 00007316

Organism: Homo sapiens
Source: Enrichr library DSigDB
Set type: genes related to a drug: targets, kinase assay hits, perturbation signatures and literature links
Resource: http://tanlab.ucdenver.edu/DSigDB/DSigDBv1.0/

Genes (27):
- AKR1B1 (aldo-keto reductase family 1 member B)
- AKR1B10 (aldo-keto reductase family 1 member B10)
- AKR1C1 (aldo-keto reductase family 1 member C1)
- AKR1C3 (aldo-keto reductase family 1 member C3)
- DAO (D-amino acid oxidase)
- ESR1 (estrogen receptor 1)
- FECH (ferrochelatase)
- FTL (ferritin light chain)
- G6PD (glucose-6-phosphate dehydrogenase)
- GCLC (glutamate-cysteine ligase catalytic subunit)
- GCLM (glutamate-cysteine ligase modifier subunit)
- GSR (glutathione-disulfide reductase)
- GSTA1 (glutathione S-transferase alpha 1)
- HMOX1 (heme oxygenase 1)
- MAFG (MAF bZIP transcription factor G)
- ME1 (malic enzyme 1)
- MPO (myeloperoxidase)
- MT1A (metallothionein 1A)
- MT2A (metallothionein 2A)
- NOS3 (nitric oxide synthase 3)
- NQO1 (NAD(P)H quinone dehydrogenase 1)
- PGD (phosphogluconate dehydrogenase)
- PTGR1 (prostaglandin reductase 1)
- SLC16A1 (solute carrier family 16 member 1)
- SRXN1 (sulfiredoxin 1)
- TXN (thioredoxin)
- TXNRD1 (thioredoxin reductase 1)
